Organism: Homo sapiens
Source: Harmonizome dataset GeneRIF Biological Term Annotations
Set type: biological term
Association: gene-biological term associations from literature-supported statements describing functions of genes
Measurement: association by literature curation

Genes (22):
- KDM4B (lysine demethylase 4B)
- H3C14 (H3 clustered histone 14)
- RIOX2 (ribosomal oxygenase 2)
- MPHOSPH8 (M-phase phosphoprotein 8)
- LRIF1 (ligand dependent nuclear receptor interacting factor 1)
- ESR1 (estrogen receptor 1)
- SUZ12 (SUZ12 polycomb repressive complex 2 subunit)
- KDM4A (lysine demethylase 4A)
- FXN (frataxin)
- UHRF1 (ubiquitin like with PHD and ring finger domains 1)
- FMR1 (fragile X messenger ribonucleoprotein 1)
- CHRM1 (cholinergic receptor muscarinic 1)
- CDYL (chromodomain Y like)
- H19 (H19 imprinted maternally expressed transcript)
- KDM4C (lysine demethylase 4C)
- ATM (ATM serine/threonine kinase)
- POU5F1 (POU class 5 homeobox 1)
- CTCF (CCCTC-binding factor)
- SMCHD1 (structural maintenance of chromosomes flexible hinge domain containing 1)
- KAT5 (lysine acetyltransferase 5)
- SMARCA2 (SWI/SNF related BAF chromatin remodeling complex subunit ATPase 2)
- ATRX (ATRX chromatin remodeler)

Gene set: h3k9me3
